ACVR1B
Homo sapiens, Harmonizome dataset KEA Substrates of Kinases

activin A receptor, type IB. This gene encodes an activin A type IB receptor. Activins are dimeric growth and differentiation factors which belong to the transforming growth factor-beta (TGF-beta) superfamily of structurally related signaling proteins. Activins signal through a heteromeric complex of receptor serine kinases which include at least two type I and two type II receptors. This protein is a type I receptor which is essential for signaling. Mutations in this gene are associated with pituitary tumors. Alternate splicing results in multiple transcript variants.[provided by RefSeq, Jun 2010] (NCBI Entrez Gene Database, 91)

Link: http://www.ncbi.nlm.nih.gov/gene/91
Set type: kinase
Association: substrate-kinase associations from low-throughput or high-throughput phosphoproteomics data
Measurement: association by data aggregation

Genes (2):
- SMAD2 (SMAD family member 2)
- TDP2 (tyrosyl-DNA phosphodiesterase 2)
